Term: pancreatic cell line
Species: Homo sapiens
Database: TISSUES (Jensen lab), knowledge channel; confidence from 1 to 5
Identifier: BTO:0000183
Child terms with annotated genes: pancreatic cancer cell line (38)
Aspect: BrendaTissueOBO

Genes annotated directly: confidence 4, UniProtKB-RC (38):
- KRAS (KRas proto-oncogene, GTPase)
- ECH1 (enoyl-CoA hydratase 1)
- TMPRSS4 (transmembrane serine protease 4)
- CRELD2 (CRELD disulfide isomerase 2)
- HNRNPL (heterogeneous nuclear ribonucleoprotein L)
- CINP (cyclin dependent kinase 2 interacting protein)
- IGF2BP3 (insulin like growth factor 2 mRNA binding protein 3)
- MUC17 (mucin 17, cell surface associated)
- CSF1 (colony stimulating factor 1)
- RPL17 (ribosomal protein L17)
- VIP (vasoactive intestinal peptide)
- RIPK2 (receptor interacting serine/threonine kinase 2)
- ENTPD4 (ectonucleoside triphosphate diphosphohydrolase 4)
- GOLGA3 (golgin A3)
- ABCA10 (ATP binding cassette subfamily A member 10)
- GSTO2 (glutathione S-transferase omega 2)
- NUP107 (nucleoporin 107)
- CCKBR (cholecystokinin B receptor)
- HBS1L (HBS1 like translational GTPase)
- OAS3 (2'-5'-oligoadenylate synthetase 3)
- ASPH (aspartate beta-hydroxylase)
- CCDC167 (coiled-coil domain containing 167)
- MUC4 (mucin 4, cell surface associated)
- CBLC (Cbl proto-oncogene C)
- MSX1 (msh homeobox 1)
- FOXM1 (forkhead box M1)
- J3QL51_HUMAN
- COQ2 (coenzyme Q2, polyprenyltransferase)
- MUC1 (mucin 1, cell surface associated)
- RXFP4 (relaxin family peptide/INSL5 receptor 4)
- CTNNAL1 (catenin alpha like 1)
- PPY (pancreatic polypeptide)
- ADAM8 (ADAM metallopeptidase domain 8)
- SPINT2 (serine peptidase inhibitor, Kunitz type 2)
- EEF1G (eukaryotic translation elongation factor 1 gamma)
- NELFA (negative elongation factor complex member A)
- RAB6A (RAB6A, member RAS oncogene family)
- MSLN (mesothelin)
